PMC4196925-pone.0109760.s005.xlsx-Supp Table 1 Genes In Immune mo-KLF1 Mod KLF1
Homo sapiens, Enrichr library Rummagene transcription factors

Study: PMC4196925
Set type: gene sets mined from supplementary tables of open-access papers
Resource: https://rummagene.com/

Genes (93):
- H3C13 (H3 clustered histone 13)
- LYL1 (LYL1 basic helix-loop-helix family member)
- CDC34 (cell division cycle 34, ubiquitin conjugating enzyme)
- TNS1 (tensin 1)
- SHISA4 (shisa family member 4)
- BAG1 (BAG cochaperone 1)
- OSBP2 (oxysterol binding protein 2)
- UBB (ubiquitin B)
- BCL2L1 (BCL2 like 1)
- FKBP8 (FKBP prolyl isomerase 8)
- TMEM40 (transmembrane protein 40)
- EIF2AK1 (eukaryotic translation initiation factor 2 alpha kinase 1)
- SMIM24 (small integral membrane protein 24)
- TMCC2 (transmembrane and coiled-coil domain family 2)
- GPR146 (G protein-coupled receptor 146)
- SLC6A8 (solute carrier family 6 member 8)
- PDZK1IP1 (PDZK1 interacting protein 1)
- OR2W3 (olfactory receptor family 2 subfamily W member 3)
- SNCA (synuclein alpha)
- PIGC (phosphatidylinositol glycan anchor biosynthesis class C)
- AHSP (alpha hemoglobin stabilizing protein)
- SHARPIN (SHANK associated RH domain interactor)
- UBXN6 (UBX domain protein 6)
- ELOF1 (elongation factor 1)
- PTCRA (pre T cell antigen receptor alpha)
- CTTN (cortactin)
- UBA52 (ubiquitin A-52 residue ribosomal protein fusion product 1)
- IFIT1B (interferon induced protein with tetratricopeptide repeats 1B)
- XK (X-linked Kx blood group antigen, Kell and VPS13A binding protein)
- GYPC (glycophorin C (Gerbich blood group))
- GLRX5 (glutaredoxin 5)
- GATA1 (GATA binding protein 1)
- RGS6 (regulator of G protein signaling 6)
- ANK1 (ankyrin 1)
- NPRL3 (NPR3 like, GATOR1 complex subunit)
- TAL1 (TAL bHLH transcription factor 1, erythroid differentiation factor)
- ACRBP (acrosin binding protein)
- H3C14 (H3 clustered histone 14)
- MFSD2B (MFSD2 lysolipid transporter B, sphingolipid)
- GMPR (guanosine monophosphate reductase)
- EPB42 (erythrocyte membrane protein band 4.2)
- TMEM86B (transmembrane protein 86B)
- TSPAN5 (tetraspanin 5)
- GFUS (GDP-L-fucose synthase)
- ALAS2 (5'-aminolevulinate synthase 2)
- TPGS2 (tubulin polyglutamylase complex subunit 2)
- HAGH (hydroxyacylglutathione hydrolase)
- BBOF1 (basal body orientation factor 1)
- SPOCD1 (SPOC domain containing 1)
- STRADB (STE20 related adaptor beta)
- CA1 (carbonic anhydrase 1)
- POLL (DNA polymerase lambda)
- BPGM (bisphosphoglycerate mutase)
- DCAF12 (DDB1 and CUL4 associated factor 12)
- RUNDC3A (RUN domain containing 3A)
- SLC4A1 (solute carrier family 4 member 1 (Diego blood group))
- NT5M (5',3'-nucleotidase, mitochondrial)
- FIS1 (fission, mitochondrial 1)
- GSPT1 (G1 to S phase transition 1)
- H3C2 (H3 clustered histone 2)
- H3C15 (H3 clustered histone 15)
- SIAH2 (siah E3 ubiquitin protein ligase 2)
- DPM2 (dolichyl-phosphate mannosyltransferase subunit 2, regulatory)
- KEL (Kell metallo-endopeptidase (Kell blood group))
- ASCC2 (activating signal cointegrator 1 complex subunit 2)
- HBD (hemoglobin subunit delta)
- PBX1 (PBX homeobox 1)
- KLC3 (kinesin light chain 3)
- SMOX (spermine oxidase)
- MIMS2 (mitochondrial inner membrane structural 2)
- SELENBP1 (selenium binding protein 1)
- HBA2 (hemoglobin subunit alpha 2)
- HBB (hemoglobin subunit beta)
- HEMGN (hemogen)
- HBQ1 (hemoglobin subunit theta 1)
- KRT1 (keratin 1)
- TRIM58 (tripartite motif containing 58)
- SMIM5 (small integral membrane protein 5)
- TESC (tescalcin)
- DMTN (dematin actin binding protein)
- TMOD1 (tropomodulin 1)
- SLC25A39 (solute carrier family 25 member 39)
- PLVAP (plasmalemma vesicle associated protein)
- GUK1 (guanylate kinase 1)
- GFI1B (growth factor independent 1B transcriptional repressor)
- FECH (ferrochelatase)
- HBA1 (hemoglobin subunit alpha 1)
- FBXO7 (F-box protein 7)
- MYL4 (myosin light chain 4)
- FAXDC2 (fatty acid hydroxylase domain containing 2)
- PSMF1 (proteasome inhibitor subunit 1)
- IFIT1 (interferon induced protein with tetratricopeptide repeats 1)
- KLF1 (KLF transcription factor 1)
